tRNA pseudouridine(31) synthase activity
Sus scrofa, Gene Ontology annotations

Catalysis of the reaction: uridine(31) in tRNA = pseudouridine(31) in tRNA.

Identifier: GO:0160152
Parent terms: is a tRNA pseudouridine synthase activity
Aspect: molecular function
Evidence codes: IEA electronic annotation

Genes annotated directly (1):
- RPUSD2 (RNA pseudouridine synthase domain containing 2): enables, IEA
